# ZNF99 (zinc finger protein 99)

Organism: Homo sapiens
Source: ChEA3, Enrichr query co-occurrence library
Content: the 300 genes that most often appear with the factor in gene lists submitted for enrichment analysis

Co-occurring genes (299):
ZNF492, ZNF676, ZNF208, ZNF257, ZNF728, ZNF729, FGFR1, ZNF493, ZNF98, ZNF85, ZNF560, ZNF486, ZNF626, ZNF681, DLEC1, ZNF732, ZNF90, ZNF727, ZNF429, ZNF716, PEG3, CFAP47, EGR1, ZNF43, CDH19,
ZNF91, PCDHB16, ZNF254, TPTE, LPAR1, PMEL, ZNF534, CXCL10, CPAMD8, ZNF737, ARHGAP42, NCOA3, ABCA13, ZNF117, FMN2, SERPINB8, CADPS2, NRXN1, TRIM58, ZNF578, CPA4, PCLO, TTN, ZNF107, ZNF675,
ZNF273, ZNF736, MUC16, PXDN, CSMD1, ZNF714, ZNF253, ZNF138, ZNF100, NLRP2, AURKB, KMT2C, MKI67, HYDIN, LHFPL3, CHEK2, ZNF430, ZNF595, RUNX1T1, FAT3, COL6A6, ZNF835, TET1, DNAH9, RYR2,
ZNF717, ZNF726, PTPRD, FBF1, ZNF730, GABRB3, FOS, TCF7L2, LRIG1, L1TD1, UNC5D, MTUS1, CSMD3, ZNF528, KDR, CNTN4, CDH11, NRXN3, UGT2B4, FREM2, CNTNAP2, SLC6A2, TENM1, SALL1, FAM184A,
GHR, AFF3, ELAVL2, MUC4, CXCR4, FAT4, ADGRV1, FBN2, ZNF667, ZNF439, PTPRT, CUBN, HOOK1, FRAS1, UNC13C, ZNF876P, LRP1B, CHD6, BRDT, DPYSL2, PCDHA3, FBN3, PLEKHG4B, MYO16, SLITRK2,
OBSCN, OSMR, CNTNAP5, ZNF682, NLRP7, ANO5, LGALS12, HCN1, FOXC1, PAEP, NPAP1, DST, MAPRE2, RALYL, NFIB, DLGAP2, DMD, MDGA2, SKIDA1, ZNF572, ZNF141, CACNA1B, NCKAP5, PREX2, NR4A2,
PDE4DIP, KCNMB3, SPAG17, CALN1, ZFP42, SLC16A10, TNS3, TENM2, CNTN1, NCAM2, SPTA1, ZNF93, SLC2A14, PLA2G4A, TDRD5, FMN1, CACNA1A, SOX6, FLRT2, H1-1, CHODL, PXDNL, MAGEC1, DPP10, SPHKAP,
KLF4, DPP6, ADGRL3, EGFLAM, FAM135B, LAMA1, AHNAK2, PKD1L1, COL5A1, LRRC7, SVEP1, RELN, PDGFRA, ALPK3, FAT1, CCDC7, MYCN, EGLN3, ZNF585B, ZNF709, ZNF665, ZNF695, ZNF850, SYT13, BRINP1,
KIT, TGFBR3, GALNTL6, LRRTM4, NLRP12, MYOM2, LIN28B, VCAN, KCNMA1, ZFPM2, ZNF678, CYP21A2, PBX1, HHAT, MYO3A, TCHH, NANOG, HOOK3, ABCC12, MMP25, SYNE1, NEFH, ROBO2, CDH2, UGT8,
DCAF4L2, ZNF469, ANKRD30A, CASP10, NEGR1, ZFHX3, PDZD2, COL22A1, SHISA9, UMODL1, ZNF382, USP6, ZNF708, ZNF354C, KCNH2, BRINP3, CES1, CD200R1, LAMA2, CTNNA3, NAV3, MYB, DNAH11, OSER1, NRG3,
DNAH5, CELSR1, DPPA4, DCC, DNAH8, ZNF229, ZNF431, ZNF28, RIPOR2, FMO4, GRID2, LUZP2, PCDHGA5, EBF3, NRG1, CNTN5, CGNL1, ACP5, EXPH5, IRX4, TOX4, ADAMTS5, TFCP2L1, ZNF738, ANKRD31,
CSRNP3, BMP7, TINAGL1, CCND2, BSN, ROS1, COL14A1, ADGRG4, NCOR2, MED12L, IGSF21, ACAN, FCGBP, SDR42E1, COL12A1, PCDH19, XK, GNPDA1, CDH6, NOL4, TRPM6, DCHS2, EPB41L3, ZNF793
